Organism: Homo sapiens
Source: Harmonizome dataset PFOCR Pathway Figure Associations 2024
Set type: pathway
Association: protein-pathway associations extracted from figures in published literature
Measurement: association by literature curation

Genes (16):
- TSC1 (TSC complex subunit 1)
- RS1 (retinoschisin 1)
- TP53 (tumor protein p53)
- LALBA (lactalbumin alpha)
- SLC2A1 (solute carrier family 2 member 1)
- EEF2K (eukaryotic elongation factor 2 kinase)
- EEF2 (eukaryotic translation elongation factor 2)
- TSC2 (TSC complex subunit 2)
- MAPK14 (mitogen-activated protein kinase 14)
- LARS2 (leucyl-tRNA synthetase 2, mitochondrial)
- RPL4 (ribosomal protein L4)
- RPS6 (ribosomal protein S6)
- RPL22 (ribosomal protein L22)
- EIF4E (eukaryotic translation initiation factor 4E)
- RHEB (Ras homolog, mTORC1 binding)
- CSN3 (casein kappa)

Set: PMC3118679__F8
Overall results depicted in the networks of AA and glucose transporters and mTOR, Jak2-Stat5, insulin, and AMPK signaling with log2 fold change at 240 relative to -15 d postpartum (Pathway Figure Optical Character Recognition, )
Study: PMC3118679
Link: https://pfocr.wikipathways.org/figures/PMC3118679__F8.html
